# Focal dermal aplasia/hypoplasia

Organism: Homo sapiens
Source: Human Phenotype Ontology gene annotations

Genes with this phenotype in their diseases (1):
- PORCN (porcupine O-acyltransferase): focal dermal hypoplasia (OMIM:305600, 1/1); Focal dermal hypoplasia (ORPHA:2092, very frequent)

Identifier: HP:0007510
Parent terms: is a Aplasia/Hypoplasia of the skin
